Organism: Homo sapiens
Source: miEAA, NPInter mature

microRNAs (58):
- hsa-miR-524-3p
- hsa-miR-520c-3p
- hsa-miR-148a-3p
- hsa-miR-4269
- hsa-miR-519b-3p
- hsa-miR-3125
- hsa-miR-488-3p
- hsa-miR-4770
- hsa-miR-30e-3p
- hsa-miR-29c-3p
- hsa-miR-4458
- hsa-miR-340-3p
- hsa-miR-31-3p
- hsa-miR-1257
- hsa-miR-384
- hsa-miR-3157-5p
- hsa-miR-369-3p
- hsa-miR-30a-3p
- hsa-miR-518e-3p
- hsa-miR-16-1-3p
- hsa-miR-143-3p
- hsa-miR-641
- hsa-miR-212-3p
- hsa-miR-30c-1-3p
- hsa-miR-936
- hsa-miR-519a-3p
- hsa-miR-578
- hsa-miR-302a-3p
- hsa-miR-29a-3p
- hsa-miR-520d-3p
- hsa-miR-330-3p
- hsa-miR-30b-3p
- hsa-miR-132-3p
- hsa-miR-526a-5p
- hsa-miR-664a-3p
- hsa-miR-3180-3p
- hsa-miR-885-3p
- hsa-miR-770-5p
- hsa-miR-523-3p
- hsa-miR-4500
- hsa-miR-144-3p
- hsa-miR-1179
- hsa-miR-323a-3p
- hsa-miR-518d-3p
- hsa-miR-130b-3p
- hsa-miR-522-3p
- hsa-miR-3163
- hsa-miR-616-3p
- hsa-miR-519c-3p
- hsa-miR-30d-3p
- hsa-miR-518f-3p
- hsa-miR-409-3p
- hsa-miR-545-3p
- hsa-miR-98-5p
- hsa-miR-222-3p
- hsa-miR-29b-2-5p
- hsa-miR-6088
- hsa-miR-433-3p

microRNA set: COL5A2
